Disease: Nodular fasciitis
Species: Homo sapiens
Database: DisGeNET, all sources
UMLS: C0410005
Class: Disease or Syndrome

Score 0.3 or more (2):
- USP6 (ubiquitin specific peptidase 6)
- MYH9 (myosin heavy chain 9)

Score below 0.1, mostly text-mined (23):
PPP6R3, BIRC3, CD34, COL1A1, CTNNB1, EPHA4, EPHB3, EYA2, FGF7, FOLH1, GNAZ, LYN, MITF, OAS1, PITX2, PTPRF, SYK, TCF20, TP53, TWIST1, AXIN2, CCN4, SEC31A
